Gene list: MP_DECREASED_INTERLEUKIN_10_SECRETION
Species: Mus musculus
Database: MSigDB 2026.2.Mm, Mammalian Phenotype Ontology
Description: reduction in the production or release of a cytokine produced by a variety of cell types, including T-cells, monocytes, dendritic cells and epithelial cells that exerts a variety of effects on immunoregulation and inflammation
Exact source: MP:0008661

Members (39):
- Adora2a (adenosine A2a receptor)
- Adora2b (adenosine A2b receptor)
- Card9 (caspase recruitment domain family, member 9)
- Ccr1 (C-C motif chemokine receptor 1)
- Ccr4 (C-C motif chemokine receptor 4)
- Ccr6 (C-C motif chemokine receptor 6)
- Cd19 (CD19 antigen)
- Clec4e (C-type lectin domain family 4, member e)
- Clec4n (C-type lectin domain family 4, member n)
- Col10a1 (collagen, type X, alpha 1)
- Dusp4 (dual specificity phosphatase 4)
- Ebi3 (Epstein-Barr virus induced gene 3)
- Fcer1g (Fc receptor, IgE, high affinity I, gamma polypeptide)
- Fos (Fos proto-oncogene, AP-1 transcription factor subunit)
- Hdac6 (histone deacetylase 6)
- Icosl (icos ligand)
- Ifng (interferon gamma)
- Il13 (interleukin 13)
- Il17rb (interleukin 17 receptor B)
- Il19 (interleukin 19)
- Il20rb (interleukin 20 receptor beta)
- Il4 (interleukin 4)
- Il4ra (interleukin 4 receptor, alpha)
- Lif (leukemia inhibitory factor)
- Lpar2 (lysophosphatidic acid receptor 2)
- Myd88 (myeloid differentiation primary response gene 88)
- Nfil3 (nuclear factor, interleukin 3, regulated)
- Orai1 (ORAI calcium release-activated calcium modulator 1)
- Peli1 (pellino 1)
- Sash3 (SAM and SH3 domain containing 3)
- Sdc1 (syndecan 1)
- Siglec1 (sialic acid binding Ig-like lectin 1, sialoadhesin)
- Tigit (T cell immunoreceptor with Ig and ITIM domains)
- Tlr2 (toll-like receptor 2)
- Tlr4 (toll-like receptor 4)
- Tnfrsf14 (tumor necrosis factor receptor superfamily, member 14 (herpesvirus entry mediator))
- Tnfsf12 (tumor necrosis factor (ligand) superfamily, member 12)
- Tnfsf13 (tumor necrosis factor (ligand) superfamily, member 13)
- Tnfsf14 (tumor necrosis factor (ligand) superfamily, member 14)
